Organism: Homo sapiens
Source: Enrichr library Rummagene signatures
Set type: gene sets mined from supplementary tables of open-access papers
Resource: https://rummagene.com/

Labelled up (19):
- AXL (AXL receptor tyrosine kinase)
- CA2 (carbonic anhydrase 2)
- CAMK1D (calcium/calmodulin dependent protein kinase ID)
- CARMIL1 (capping protein regulator and myosin 1 linker 1)
- DUSP15 (dual specificity phosphatase 15)
- EPHA2 (EPH receptor A2)
- LAMB2 (laminin subunit beta 2)
- LDLR (low density lipoprotein receptor)
- LIMD1 (LIM domain containing 1)
- LRRC32 (leucine rich repeat containing 32)
- NCK2 (NCK adaptor protein 2)
- PIP4K2A (phosphatidylinositol-5-phosphate 4-kinase type 2 alpha)
- PKD1 (polycystin 1, transient receptor potential channel interacting)
- PLXND1 (plexin D1)
- PPIF (peptidylprolyl isomerase F)
- RANBP9 (RAN binding protein 9)
- SDC4 (syndecan 4)
- SIRPA (signal regulatory protein alpha)
- TLN1 (talin 1)

Gene list: PMC9538974-JCB 202111137 TableS3.xlsx-AD16 EX527 Up Genes GO BP-Unnamed 72
Study: PMC9538974
